H3K4me3 liver mm9
Mus musculus, Enrichr library ENCODE Histone Modifications 2015

Set type: genes marked by a histone modification in a cell type, from ChIP-seq
Resource: http://genome.ucsc.edu/ENCODE/downloads.html

Genes (2880):
A930001C03Rik, Laptm5, H4c6, Ergic2, Cth, Slc2a8, B3glct, Zfp780b, Gripap1, Farsb, Pex5l, 4930570G19Rik, Oplah, Filip1, Mrpl52, Map3k4, Sp1, Kif5c, Tmem131, Kif6, Gm3604, Ttc39b, Gpc4, Tmsb15b1, Hspa4l,
Setmar, Uckl1, Gusb, Bhmt2, Jmjd1c, Dock2, H2bc11, Derl2, Klhdc4, Gpr162, Nbea, Cytip, Znhit3, Mir199a-2, Mtfp1, Asb3, Vps51, Zfp82, Ccdc9, Tom1l1, Adcy9, Galnt3, Ercc5, Mctp2, Armc3,
Serpina3n, 4833422C13Rik, Sephs2, Vrk3, Ugt3a1, Pdk4, Slc33a2, Rab29, Tmub1, Rce1, Rasal1, 2310030G06Rik, Ptgs2, Madd, Khsrp, Nat2, Tll1, Nmrk1, Tlr5, Itpk1, Atxn10, Tec, Dcaf12l2, Hs1bp3, Kbtbd7,
Spint2, Krtcap3, Tbl1x, Wdfy3, AI506816, Dnttip2, Map3k2, Pts, Map1s, Katnb1, Fsip1, Ust, Cep70, Lamtor2, Hbb-b1, Cyp2d22, Mturn, Dnaaf3, Pear1, Ascc2, Slco4c1, Zfp770, Lamp2, D17H6S53E, Cdk20,
Ticam1, Sco2, Tnfrsf12a, Pced1a, Psmd4, Gm12522, Acd, Ankrd27, Steap4, Tnfrsf11a, Snap47, Erap1, Katnal1, Plekha1, Prkra, Zfp457, Irf4, Acer2, Rasl11b, Cybrd1, Mr1, Rgl3, Chek2, Cimip5, Gm4952,
Kansl2, Slc9a1, Zfp354b, Nfxl1, Trmt10a, Apmap, Sowaha, Tma16, Fancf, Eif3h, Mertk, Gpr137b-ps, Cep41, Lsm2, Bnc2, Asrgl1, Zfp7, Ddx23, Azin2, Tmem120a, Commd10, Elapor2, Rint1, Cryl1, Esr1,
Il2rg, Gins1, Chmp4c, Hsp90ab1, Prob1, Akr1b8, Zfp65, Dph6, Lst1, Poglut1, Rilpl2, Lrp12, Snrnp70, Haspin, Usp31, Hcfc1r1, Zfp879, Gm16596, Pxmp4, Pbdc1, Nob1, Parm1, Lypd6, Atp1b2, Mid1,
Slc35b2, Ptch2, Myl12b, Mir137, Chsy1, Gm15133, Ssh3, Thap3, Armcx4, Vps25, Chrna4, Zranb2, Gm16576, Umps, Tmem237, 4930555B11Rik, Gabre, Alkbh5, Birc3, Snapin, Gckr, Nxpe4, Zfp105, Gabpa, Ica1,
Mycbpap, Tgm2, Phldb3, Mkx, Antkmt, Med16, Camta2, Bsdc1, Mir3091, Prorp, Tmem121b, Brd9, Prpf39, Magee1, Cibar1, Extl1, Dclk2, Synpo2, Lama3, Trdmt1, Ydjc, Soat2, Acat2, 1700120C14Rik, AW549877, Dhrs11,
Fbxw11, Pccb, Rassf9, Eif4e3, Iba57, Ncs1, Pura, Zkscan1, Gm5148, Zfp738, Slc47a1, Toe1, Smim8, Rigi, Gpr39, Gk5, Fig4, Uaca, Capza1, BC053749, Riok1, Sned1, Mrpl33, Stoml2, Baz1b,
Ipo11, Pdilt, Mir100hg, Magohb, Hmga2-ps1, Polk, A530013C23Rik, Mettl18, Epb41l4a, Usp10, Rap2c, Ints1, Agbl3, Ptgis, Paf1, Fbn2, Tert, Sgsh, Nxpe3, Nnmt, Rbm12b2, Rac2, Mphosph10, Rab27a, Eno4,
Ndufs8, Zfp866, Saal1, Arhgap11a, Ddx10, Il4i1b, Selenbp1, Pla2g15, S100a6, Pcgf6, Rrp12, Isg20, Irf2bp1, Hoxc4, Aspdh, Nprl3, Zbtb42, Pdzd11, Rnf17, Psme1, Bcam, Parp10, Polr2j, Dym, Gabarapl1,
Zswim5, Kcnn1, Noc4l, Zfp729a, Rpa2, Cdyl2, Prr15l, Dydc1, Vcpip1, Rdh11, Zfp760, A330023F24Rik, Cmtr2, P2ry2, Gcsh, Slc38a9, Nup205, Cyp2c69, Leng8, Pcgf1, Fbf1, Rarres1, Lynx1, Pygb, Irx5,
Usp28, Prodh2, Casp8ap2, Paqr8, Zfp248, Tbce, Tmem50b, Vps39, Pisd, Spdya, Gtf2f2, Mrpl42, Sprtn, Cdcp1, Ssh2, Sct, Tmem119, Slc1a1, Slfn3, Htra1, Sec13, Cldn34c1, Rps23rg1, Slc7a4, Cpne5,
Cass4, Ccdc191, Gapdh, Prrt4, Nr1d1, AU040320, Zfp385a, Ttc38, Cc2d1a, Stox1, Bag2, Zfp637, Matn3, Map4k2, Acot2, Thada, Rab6b, Phf13, Ago1, H3c8, Naa16, Gdf1, Csf2rb2, Meis1, Plin3,
Stap2, Erlec1, Srms, Atp11c, Ogfod3, Fhit, Mpp1, Tubb2a, Mgst1, Lsm12, Mad2l1, Ankef1, Rasl10b, Dnajc16, Ap4s1, Nat10, Ebag9, H3c6, Tmem145, 6230400D17Rik, Yju2, Tubgcp3, Kank4, Fhl1, 9330175M20Rik,
Mtnr1a, Carf, Ophn1, Kif3c, Rdh9, Cyb561d1, Snhg5, Aif1l, Nrde2, Taf1b, Dlg1, Mirlet7i, Mre11a, Kcp, Sephs1, Cfap69, Scara5, Zfp280c, Utp15, H2ac4, Chrnb4, Cops5, Aph1c, Ppme1, Irgm1,
Cyp2j9, Hgh1, Fadd, Matcap2, Cox11, Mterf4, Batf, Snhg4, Thbs2, Bhlha15, LHFP, Nmnat2, Dvl2, Dhodh, Fam168a, 1110036E04Rik, Efhb, Marchf11, Nsfl1c, Rilpl1, Pak1ip1, Slc14a1, Gpx7, Psmd12, Ppp4r1l-ps,
9330151L19Rik, Mapk1ip1l, Insl6, Fads2, Crtc1, Sh3bgr, Ifitm10, H2bc12, Rasl10a, Grb14, Evi5, Crlf2, Slc2a12, Stn1, Capns1, Atox1, Ahr, Foxo4, Zfp455, Ttf2, Cfap77, Entrep3, Cyp27a1, 5730522E02Rik, Synj1,
Gstcd, Ddx56, Hspg2, Ugt2b34, Tmem71, Rab13, Fchsd1, Bkgd, Thap6, Pick1, Pmm1, H2bc15, Cpn2, Sec14l2, Adi1, Snord17, Sult5a1, St3gal3, Ube2a, Trim23, Pigh, Rbak, Cage1, Akap17b, Phlpp1,
Atp1b1, Triap1, Tmem86a, Mc5r, Thsd1, Cep85l, Supt20, Dll1, Dcbld2, Kbtbd12, Rnf13, Smpd5, Tgoln1, Cipc, Bhlhe41, Scamp2, Mir34b, Adap2, 9130008F23Rik, Mme, Gpalpp1, Fgd3, Tmem116, Tubgcp6, Prr15,
Msi1, Tap1, Nox4, Ggnbp1, Vars1, G6pdx, Deptor, Syt7, Ndc1, Actr1b, Pdlim3, Haus1, Edc3, Pmf1, Paqr4, Commd3, FUT10, Spi1, Zfp839, Jcad, Slc7a7, Ankrd13d, Sae1, D430019H16Rik, Zranb3,
Eaf2, Mtus1, Zkscan16, Espl1, Ccna2, Cisd1, Sec22b, Jpt2, Haghl, Fcgr1, C1qtnf7, Hps5, Zc3h15, Lancl3, Chdh, Tradd, Scml2, E2f6, Map7d2, BC030867, Tbc1d23, Top2b, B230119M05Rik, Hdhd3, Plekhh1,
Zscan26, Glt8d1, 1810030O07Rik, Odf2l, Sack1f, Zkscan6, Xrn2, Fbxo48, Gbp2, Rdh12, Tmem150a, Snw1, Eif2b1, Cyb5d2, Gmds, Tinf2, Mrpl55, Lin28b, Mettl24, S100a13, Twf1, Ndufb6, Zc3h3, Wdtc1, Spef1,
Nqo1, Zfp61, Serpine2, Sytl1, Myd88, Pde11a, Acvr1c, 0610040F04Rik, Ighmbp2, Zfp383, Pkd1l3, Ccdc112, Prc1, Rtel1, Stap1, Arhgap28, Pxylp1, Paxbp1, Ntn4, Frmd8, Ift81, Mir1247, Arhgef37, Cs, Tmem74,
Inmt, Galc, Cramp1, Mir3968, Wnt9a, Gfod2, Napg, Zfp366, Ercc8, Mis18bp1, Atg4c, Mybbp1a, Psg16, Slc35e2, Wnt5b, Stc2, Racgap1, Prxl2b, Ndufaf1, Zfp945, Gbf1, Zkscan5, Aldh16a1, Parp1, Nrros,
Sgpp2, Prickle2, Trub2, Gng11, H1f1, Mrrf, Irag1, F8a, Arl6, Ift70b, Rhpn1, Rspo2, Mak16, Usp40, Znrd2, Antxr1, Sec61g, Ifit3, Fastkd3, Bmp2, Depdc5, Srfbp1, Apol7a, Pm20d1, Prdm16,
Cstf2, Dusp2, Tmsb15l, Kbtbd11, Tmod3, Lpcat1, Tcn2, Rarg, Rcor3, Tsc22d3, Rbm12b1, Parp2, 5033403H07Rik, Selenoo, Mlph, Kdm2b, Zfp974, Zcchc24, Castor2, Ppm1e, Thbs1, Slc10a2, Cabcoco1, Flcn, Dffa,
Zc3h11a, Lrfn4, 3110001I22RIK, Asf1b, Abcb6, Psd4, Krtcap2, Top2a, Phospho2, Lrrc27, Psmg3, Gprin1, Prkaa1, Runx1t1, Zdhhc1, Arih1, Mir5122, Riok3, F5, Clca1, Stub1, Apobr, Cox10, Ncln, Commd2,
A630001G21Rik, Uqcc1, Samd12, Cog7, Zfp28, Chd6, Tmem53, Armh3, Surf1, Ppp6r3, Rnf111, 4930539J05Rik, Armcx1, 5730405O15Rik, Abcc9, Thtpa, Taco1, Adamts5, Il10ra, Trim15, Mpi, Baiap2l1, 4632415L05Rik, Col12a1, Vps37c,
Avpi1, Akap5, Shisa5, Snx19, Cdc6, Hdac2, Arid3a, Naalad2, Trappc3, Ehhadh, Aifm1, Borcs8, Nudt16, Rpgrip1l, Zfr, Lix1l, Akr1e1, BC031361, Zfp456, Uba6, Otud5, Sh3bgrl2, Slf1, Sypl2, Ces2e,
Slfn2, Vta1, Lpar2, Drc2, Zfp641, 2610008E11Rik, Spin1, Myadml2, Calcrl, Sco1, Zfp935, Tmem151a, Mrpl48, Angptl4, Rasgrf2, Phf11b, Chac1, Nhlrc1, Ube2d3, Tc2n, Nckap1l, Acp3, Rnaseh2b, Tefm, Tyw3,
Tmem18, Msl3l2, Ilf2, Lars1, Sspn, Zfp575, Dio1, 2900097C17RIK, Zfp941, Kmo, Ift57, Ces1g, Lipt2, Taf2, Ccdc166, Clstn2, Gp1ba, Areg, Zfp329, Tspyl2, Bad, Zfp871, Zfp954, Phkb, Actr1a,
Rgs16, Tpd52l2, Dzip3, Sash3, Rxylt1, Fam171b, Spag4, Sugp2, Bet1, Fgd4, Nfrkb, Fzd2, Mitf, Sox21, Kyat3, Ogdhl, Prkcq, E530011L22Rik, Emc9, Qpctl, Kantr, Amt, Slc16a5, Dpp7, Kat5,
1700028I16Rik, Snai1, Nfkb1, Snord58b, Plekhg6, Alg14, Ppp1r16a, Mcm6, Cggbp1, Tvp23a, Orc1, Pramel12, Ccdc122, 2410003L11Rik, Lrrtm1, Jdp2, Dhtkd1, Bik, Tnfrsf22, Stard4, Mrps25, H2-Q4, Tonsl, Sfr1, 6430571L13Rik,
Serpinb9, Ca13, Pde6d, Gm14169, Krcc1, Rpl4, Tsen54, Pomk, Rab42, Rtkn2, Srgap3, St6galnac4, Rsad1, Cnr1, Tex9, Hsbp1, Nme6, Ccdc18, Mcm3, Ptdss1, Sertad3, Gpr4, Rnf39, Exoc2, Smc3,
Gnpat, Mcat, Prkcd, Akap8l, Dipk1b, Specc1, Sec14l5, Miso1, Nat8f4, Nalf1, Neurl3, Zmynd15, Wnt2b, Serf1, 5730409E04Rik, Mxra7, Mtnap1, Isl2, Clec2h, 4933427E11Rik, Mrps18b, Atf7ip2, Timm22, Il27ra, Atp6v1a,
Bloc1s1, Msrb3, Actr5, H4c1, Rnf217, Sh3bgrl3, Gm10549, Tcaf2, Pyroxd1, Oxsm, Alg12, Smurf2, Coprs, Akirin1, Fbxo43, Meiob, Edc4, Sgcd, Ereg, Cenpw, Dsel, Prtg, Zfp938, Prpf3, Abcc5,
Zfp523, Slc22a17, Sppl2a, Ccdc86, Bbs5, Uxs1, Sat2, 1600029I14Rik, H2-Ab1, 4932441J04Rik, Wdr54, Nudt5, Zfp820, Masp1, Prdm6, Gprin3, Ddx54, Lrpap1, Cse1l, Galnt14, St3gal6, Smkr1-ps, Adamtsl5, Spag8, Churc1,
Senp8, Srprb, Zfp946, Mgst3, 4930523C07Rik, Smc6, Cfi, Enpp5, Mettl13, Rbm20, Acot1, Siae, Mon1b, Grk3, Colec11, 2700069I18Rik, Fkbp7, Scamp5, Itgb4, Tnfaip8l2, Plekhh3, Dcaf15, Sema6d, Robo4, Calhm5,
Susd1, Fam72a, Itga7, Klhl13, Fam180a, Creb3l4, Gm13031, Zc3h12d, Dars2, 9530080O11Rik, Zfp334, Gar1, Slc17a3, Sulf2, Rfc1, Inpp5b, Ddx1, Egflam, Clpb, Sanbr, Afap1l1, Irf6, Ndufa11, Kdm5b, Hpgd,
Exoc4, Gnaz, Tpst1, Cyba, Ell3, Pcsk2, Spag1, 2310034G01Rik, Eci3, Zfp787, Klhl4, Olfml1, Etfb, Crls1, Diaph3, Msh2, Pgf, Ptgfr, Lmo7, Cul2, Med17, Pop5, Amer1, Creb3l2, Rhof, Nup93,
Alox5ap, Kidins220, Enkd1, Tmem62, Spryd4, Bdh2, Hspbp1, Espn, Fam241b, Atf7ip, Slc25a17, Tsn, Polr3c, Frmd5, Large2, Aprt, Smug1, Tfe3, Samd14, Kif15, Lrrc14, Serpinb6b, Zbp1, Fosl2, Gsta4,
2010003K11Rik, Fzr1, Ddx19a, AI467606, Ech1, Eya4, N4bp3, Wbp4, Hcn3, 1810044D09Rik, Eps8l2, Ewsr1, Ghdc, Ldhd, Dld, Slc41a1, Xrcc3, Fibin, Plek2, Ddx46, Snord49b, Necab1, H2ac6, Gemin8, Wrap73, Emd,
Acot4, Rps27rt, Tdrd3, Dhdds, Pard6b, Vwa8, Tnfsf10, Hbb-b2, Lratd1, Rubcnl, Tctn3, Rab18, Smyd3, Cers1, Zfp229, Ifih1, Cspg4, Trim28, Snora26, Shcbp1l, Cenpu, Elmod3, Zbtb3, Tmem50a, Mir330,
Slc35b1, Nudcd1, Adamtsl1, Cxxc5, Ifitm7, Pacc1, Zfyve26, Rnf181, Vasp, Zfp109, Hdac10, Col4a3, Mpzl3, Rab1b, Esr2, Npat, Slc29a3, Atp6v1h, Anapc15, Cklf, Ark2c, Osbpl7, Cdc42ep2, Metap1, Zfp948,
Chst13, Prmt3, Ssr3, Ip6k2, Tceal5, Pik3ap1, 4831440E17Rik, Tnfrsf21, Mfn2, Cldn1, Gm11110, Esco1, 2500004C02Rik, Hnrnph3, 4933408J17Rik, Slc38a7, Pi4kb, Ksr2, Loxl2, Scarf1, Trp53bp1, Hps1, Romo1, Kif22, Eln,
Chrm2, Flad1, Slc67a1, Rpl22, Man2c1, Slc39a4, Nusap1, Aldh1a1, Maea, Lzts3, Rab20, Tmem204, Mmab, Megf8, Stk4, Scyl2, Zfp605, Syndig1l, Efl1, P3h2, Gnb4, Mblac1, Eef1akmt2, Prr16, Gtf2f1,
2410018L13Rik, Htr7, Dcps, Slfn9, Ca5b, Inafm1, Sh2b3, Slc16a14, Bbs7, Gnb2, Lsm7, Kbtbd6, Lpp, Ypel1, Vdr, Sgms1os1, Il1r1, Peak1, Bco2, Sike1, Dnajc12, Fbxo25, Srgn, Sack1d, 1700030J22Rik,
Arhgef3, 1700101I11Rik, Mtmr4, Cnst, Trex1, Cdca5, Lrfn3, Snord55, Phactr4, Elf1, Zfp318, Pfdn1, Tmem170b, Mark1, Cyp4f16, Zswim9, Col4a4, Scai, 1700016H13Rik, Syce2, Ppp1r1b, Arhgdib, Ppcs, Cbln1os, Stat2,
Tesmin, Pon3, H2-M3, Adcy4, Gch1, Plekhm1, Dennd4a, L3mbtl1, Tspyl3, Kyat1, Tmem221, Tmem170, Sdhaf4, Rsph9, 1700045I19RIK, Cgrrf1, Cd46, Anxa1, Coro1a, Klf10, Nat8, Prdm15, Aifm3, Gm11992, Wnk2,
Cfhr2, Ccdc138, Lpar3, Ifi44, Megf9, Dnajc2, Zyg11a, Helz, Kifc1, Zfp768, Mmgt1, Arhgap33, Gm16845, Trpm4, Nr1h3, Stab2, Por, Nenf, BC096441, 1110004F10Rik, Epha3, Mir212, Sbspon, Stk35os1, Gemin6,
Nup62cl, B130024G19Rik, Med6, 2610306M01Rik, B4galnt3, Hykk, Ethe1, Bbs4, Zfp40, Ssh1, Lims2, Fam228b, Zfp110, Ythdc1, Tex26, Accs, Cbr3, Dach2, Sub1, Thumpd1, Antxr2, Gna14, Tmem102, Zfp1008, Castor1,
Mfge8, Tamm41, Adat2, Ccdc28b, Zfp580, St6galnac2, Hemk1, Wdr48, Gstp1, Cacna1a, Nmral1, Zfp113, Ppic, Mcts1, Ly75, Bbs1, Letm1, Pafah1b3, Gm266, Cyfip1, Mcmbp, Dusp22, Zfp846, Hsh2d, Ctps1,
Crnde, Uba2, Ada, Mctp1, Mideas, Atg101, Sobp, Tial1, Cdh2, 4921536K21Rik, 3830408C21Rik, Pcdhga7, C2cd4c, Cdpf1, Tmem129, Ugt1a6b, Hcst, Rbm15b, Npr2, Rps20, Tfb1m, Cpped1, Zfp773, Snx9, Fndc5,
Ssr2, Ngrn, Tmem43, Ankrd6, Etv1, Alox12, Atp6v0b, Zfp11, Lipg, Habp2, Pik3c3, 2310001K24Rik, Cnnm2, Gpr153, Bms1, Plgrkt, Ttll9, Gm20257, Snapc4, Armc6, Cox19, Fhl4, Rai2, Rex1bd, Atp2c1,
Metrnl, Dio3os, Hddc3, Cwf19l1, Shisal2a, Gm16386, Depp1, Hbb-bs, Vezt, Gpbp1l1, Pelp1, Mir207, Hmg20a, Pgap1, Armh4, Wdr31, Hspa12b, Rras2, Nop2, Stxbp1, Il12rb2, Sufu, Capn5, Wnk1, Bcl10,
Csf3r, Btk, 4930528A17Rik, Fsaf1, Trim9, AI464131, Letm2, Acy3, Ccdc68, 1700010I14Rik, Tzmp1, Rbsn, Rps9, Zfp799, Matk, Cyp20a1, C8a, Taf13, Zfp454, Gnptab, Lhx1os, Ulk2, Stard6, Zfp472, Cdk5,
Gata3un, Arpc3, Gpr155, Apoc4, Rccd1, Polr3gl, Slc5a3, Rpf1, Ccdc30, Dexi, 9830132P13Rik, 9330158H04Rik, Trpc1, Snhg17, Cnot3, Mtif3, C1d, Fmnl1, H2bc14, Camk1, Npl, D330050G23Rik, Sytl4, Fstl1, Mir144,
Polr2e, Klf5, Scrn2, Map2, Praf2, Myo5a, Gbp5, P2rx2, Eid2, F2r, 0610031O16Rik, Pgap2, Gpatch2, Armcx6, Pde7b, Mtfr2, Dhrs9, Gm11437, Tab1, Coch, Dnajc15, Trim21, Lpar4, Pawr, Spdyaos,
Shisal2b, Eif3k, Alg11, Tfcp2, Ddx49, Camk1d, Tmem201, Kif5a, Ttc21b, Adam12, Agbl4, Rab5c, Med20, A930024E05Rik, Hnrnpk, Rasgef1a, Fut8, Igsf9, Fgf16, Usp27x, Shcbp1, Fndc3a, Ripk4, Slc29a1, Rpp40,
Daw1, Ppp1r3c, Rnf113a1, Snx17, Zfp661, Mad2l2, Clcn6, Noazfp, Pkd2l2, Hpdl, Flrt3, Kiss1r, Spef2, Nrbp1, Vdac1, Aldh1a7, 1700065D16Rik, Timm29, Dmap1, Myof, Rabl3, Nme4, Lss, Idi1, Gabpb2,
Gucy1a2, Nkiras2, Fam53b, Mok, Kcnj5, Ralgapa2, Fam110b, Vash1, Dnm1, Wdr12, Nr4a1, Cetn3, Sult1a1, Mrpl12, Napb, Gm10778, Sh3bp4, Dhx38, Urb1, Ndufa1, Tnfsf9, Akap8, Pop7, Prkn, AI661453,
Bspry, Actr6, Sf3b6, Tafa2, Chpf, Fam227a, Nsun6, Bche, Thoc6, Sorcs2, Ccdc117, Phpt1, Apln, Ctso, Scand1, Kif18b, Pbx4, Pla2r1, Klrg2, Slc25a46, Hacd4, Ap5b1, Thoc5, Naaa, Eid1,
Mettl28, Plcl1, Akr1c14, Agxt2, Ensa, Klf13, Zfp354a, 4931440J10Rik, Magi2, Lrig1, Gnal, Rab3b, Sema4d, Taf6, Sowahc, Sash1, Kpnb1, Nek8, Zfp385b, Hfm1, Ablim3, Eps15l1, Lyrm2, Map3k15, Dync1li1,
Rtl8b, P2ry1, Ska3, C2cd5, Mir762, Mettl16, Rbm3os, Haus2, Rpe, Gfus, Gnai3, Itpa, Zfp239, Rassf6, Nudt14, Ctc1, Zfp612, Mlkl, D5Ertd605e, Nat8f5, Tnfaip2, Ipo7, Ube2u, Frem2, Efna4,
Dmac2, A930007I19Rik, Lmtk2, Capn10, Zfp599, Efemp1, Abca9, Igsf5, Nol10, Erbb4, Zfp607b, Snrnp35, Zfp169, Procr, Pgpep1l, Zfp563, Cdkal1, BC030307, Serpinf2, Senp1, Glcci1, Nr1h2, Gdpd1, Trmt44, Mtx3,
Pgbd5, Prpf18, Hus1, Ptges3l, Arl6ip4, Gm10390, Dcun1d2, Ascl4, Abcb1b, Cdca7l, Acad11, Mrps6, Prokr1, Plpp7, Pnma8b, Nfatc2, Glmn, Ddx60, Rdh13, Crim1, Adora2b, Parp11, Spag16, Commd4, Gsc,
Clgn, AK129341, P2ry14, Pisd-ps2, Radx, Gjb1, Fosl1, Vps35, Zfp108, Runx1, Igfals, Col11a1, Trpc5, Hivep1, Prim2, Ifi204, Rasa2, Casp4, Osgin1, Pola1, Endod1, 2810025M15Rik, Clec2d, Vcpkmt, Mix23,
Wnt5a, Zfp251, Gpr3, Gstm6, Nudt8, Jarid2, Zfp114, Neurl1a, Nop16, Abl1, Nmt2, Caln1, Ntng1, Nedd9, Rwdd3, Cpap, 2610524H06Rik, Bsn, Itgb7, Rad23a, Ccdc66, Zfp689, Prim1, Tex22, Tlr2,
Nod1, Ch25h, Npy2r, Clic1, Pkhd1, Snrnp200, Pik3r4, Tyrobp, Apcdd1, Tsc1, Zfp273, Naxe, Abraxas1, Zfp553, Ajuba, Cstpp1, Ptpn18, 4933405D12Rik, Usp11, Fbxo8, Ca3, Prcc, Cfap299, Mkrn1, Rictor,
Nfatc2ip, Snora78, Itih2, Pdik1l, Ppp1r14c, Taf4, Rem1, Tmem132a, Lrif1, Usp15, Rnf227, 1700034P13Rik, Bpgm, Lrp3, Pa2g4, BC003331, Tube1, 1810021B22Rik, Apela, Tagln2, Rasl2-9, Coq7, Trib1, Zfr2, Rsad2,
Agpat2, Pigo, Marveld2, Fbxl15, Mrps17, Nfe2, 4921524J17Rik, Nadsyn1, Fntb, Cenpk, Samd10, Prrg4, Dock6, Lrriq1, Rprm, Irf8, Gorab, Irak1bp1, Cd37, Slc41a2, Ldb2, Mfap1b, Pex11a, Phka2, Eny2,
Tmem117, Mbnl3, Zfp619, Stard5, Kntc1, Psmd6, Brinp2, Gpc2, Eef1d, Klkb1, Cd48, Smarcad1, R3hcc1l, Tmem208, Pycr1, Camk2n1, Rbck1, Celf4, H2-T23, Terb1, Cib2, Smpd2, Mlh3, Fra10ac1, Vegfb,
Syt10, Tmem177, Pnp2, Zfp953, Dhx57, Ptpn21, Mmp28, Arhgdia, Smim30, Sec24d, Rexo4, Abhd16a, Hint2, Gas6, Tep1, Adm2, Ido2, Cenps, Gemin7, Pdrg1, Mrtfb, Gtf2a1, Tlcd1, Chlsn, Rgs2,
Acvr2b, Snhg7, Arhgap25, Fam219b, Shroom4, Micu1, Gm6034, Cd180, Clk4, Fga, Prkag2, Rpp25l, Tmx1, Katnal2, Zfp389, Fbxl21, Fkbp14, Mrpl27, Tnfrsf13c, Rasa3, AW209491, Zfp27, Lrig3, Txndc16, Tagln3,
Gbp6, Nipsnap2, Cimap1b, Klf8, Galk2, Abt1, Cenpp, Arhgef39, Surf2, Gldc, Qng1, Pex7, Rrp36, Ntaq1, Scn1b, Ifit1bl2, Gm15910, Ndfip1, Ercc3, Ap3s2, Oxa1l, Pspc1, Slc4a11, Spc24, Apol8,
Serpina6, Lrrc75b, Acyp2, Nipal2, Commd1, Nipal3, Tnrc6c, Prxl2a, Gm16894, Nek5, Slc39a14, Fam184b, Cachd1, Inpp1, Pcdhga5, Tbc1d13, Txndc9, Pih1d1, Dock1, Gbp7, Ctss, Far1, Srp72, Tnip2, Gmnn,
Exoc1, Rab3ip, Btn1a1, Aptx, Ndrg4, Nt5c, Nsrp1, Nrp, Faap24, A530088E08Rik, Usp3, Nap1l3, Megf10, Uqcc2, Cfap45, Zfp572, Iqcc, 2810405F15Rik, Tmem209, Cacnb2, Mvb12a, F3, Retreg1, Trim11, Pbld2,
Epha4, Ttll7, Dync2li1, Apoc1, Ubiad1, Pdzd4, Itih1, Ambp, Cd79b, Zfp940, Sp100, Crcp, 4930404I05Rik, Slc9b2, Cetn2, Nrxn1, Nit2, Gpx8, Tnfrsf14, Ccp110, Apc, Gprc5a, Rps6kb2, Ttc36, Prmt7,
Cftr, 2610035D17Rik, Prelid2, Gphr, Aox1, Magoh, Reps2, Sugp1, Nhlrc3, Krt222, Nr2c1, Rab3gap2, Unc13b, Rbm18, Med12l, Zfp943, Adamtsl2, Zfp867, Csnk2a2, Cyp2c67, Plau, Flywch2, Zfp964, Adh5, Dsn1,
Rtl8a, Tubb6, Rmnd5b, Fzd1, Spart, D130017N08Rik, Pwp2, Casp3, Tfam, Naip2, Ppp1r42, Nup50, Rchy1, Leprot, Dhx30, Fsd1l, Cdk18, Ing4, Rps27, Slc16a7, Gm6787, Srebf1, Nes, Ywhab, Ppp1r8,
Plekha8, Lin7b, Pcmtd2, Mir99ahg, Ppp1r35, Reep2, Ino80b, Med27, Sox9, Rmp24, Rab10os, Rnd1, BC027231, Gchfr, D930048N14Rik, Gstz1, Gem, Epo, Arfgef3, Ccne1, Gca, Shisa9, Cyb5b, Gm16861, Golt1a,
Ciart, Coro7, Rnf5, Sox4, Fam110d, Il22ra1, Sdha, Arhgap35, Ccne2, Runx2, Tcaf1, Phf1, BC017643, Etaa1, AA388235, Lypla2, Uggt2, Acox1, Zfp763, Cwf19l2, Ift70a1, Slc38a6, Ganc, Hey1, Trim47,
Pnrc2, Tpm4, Sec11a, AV051173, Irak4, Ddb1, Hexim2, Sfrp4, Herpud1, Cxcl1, BC051142, Fanca, Tgfbi, Uxt, Rhbdl3, Hapln4, Ggps1, Rab11a, Il27, Stx12, Rbm22, Snai3, Mx2, Pabir2, Fam184a,
Dnajc28, Zfp712, Ncapd2, Thumpd2, Prps2, Syne4, A830018L16Rik, Usp7, Atg4b, Vcf2, Prorsd1, Flii, Zfp286, Zfp184, Gins3, Nvl, Acox3, Mtrf1, Tuba1a, Lgalsl, Wdr74, Cped1, Snx2, Acss3, St7,
Cldn23, Enpep, Dph7, Fbxl12os, Maob, Abcb1a, Cdip1, Stk11ip, Rbm48, Polr2i, Dbn1, Rsph3b, Atf6, Hs3st1, Pnma2, Srgap1, D630041G03Rik, Cops2, Vps53, Snhg6, Elp6, Chst10, Rab4b, Abcc6, Fam89a,
Cd1d2, A330041J22Rik, Tmed1, Zfp410, Eda2r, Zfp748, Lrrc57, Tnfsf12, Rad51ap1, Nemf, Trmt10b, Stpg2, Tjp1, Eif2s3x, Nrdc, Slc2a10, Kank3, Lpar1, Mospd1, Polr2f, Dmrt2, Il20ra, Fzd9, Efcab12, Smim7,
Trmt5, Gsdmd, Rps6ka5, Sdc2, Il17rb, Nck1, Zik1, Slc6a20a, Tomm34, Ring1, Tlr4, Cxcr4, Kti12, Smoc1, Ndufb10, Copg2, Ggt6, Plcg1, Ctf1, Sec24b, Bbs12, Mapk13, Aatf, Dph2, Psmc5,
Cuedc2, Igsf10, Tmem158, Vti1b, Bscl2, Cyp4f13, Apex1, Cand2, Hk2, Zfpl1, Lurap1, Rfc3, BC021614, Nme5, Prpf40a, Zfp709, Tle2, Mia2, Cdc25b, Rtp3, Slc67a2, Pfas, Gsto2, 1700001G11Rik, Mrpl16,
Dbndd2, Spin4, Ngef, Larp6, Gtpbp4, Lxn, Cap1, 4933404O12Rik, Stk39, Zfp429, Slfnlnc, Fam98c, 9230116N13Rik, Snhg18, Usp53, D430020J02Rik, Olfml2a, Pfkp, Smarcd1, Pax9, Fasn, Dusp10, Vangl2, Tal2, Myo16,
Rpf2, Snx32, Pttg1ip, Pacrgl, Tspan31, Exph5, Gm14322, Zcchc14, Isyna1, Bmi1, Rp9, E130304I02Rik, Mrpl19, Epdr1, 3110040N11Rik, Acss1, Bin2, Mpdz, Bdp1, Dpyd, Tnk2, Ppp1r9b, Rbks, Shfl, Mapk1ip1,
Zfp354c, Mir5103, A430035B10Rik, Dag1, Galnt17, Zfp444, Eif3l, Slc13a5, Exosc6, Trib3, Npy1r, Cnot12, Tfpt, Adra2a, Elf3, Zfp939, Slc4a8, Mospd3, Fstl3, Gm12409, Orc6, Tmed4, Zdhhc7, Gjc2, Gfpt2,
St7l, Alpk1, Wdr46, Hyal1, Taf11, Mmp25, Zfp9, Sh3pxd2a, Pdcl3, Rps14, Mfsd6, Rragb, Zfp458, Flt3l, Zfp933, Enpp2, Rimklb, Ap1m1, Tmem14a, LTO1, Utp6, Tlcd2, Cd55, Pcolce2, Jazf1,
Triqk, Hsd17b2, Cep72, Mier2, Slc9d1, Ndufv2, Idh3g, Zfp182, Ccny, Dnajb4, Flrt2, Tmcc2, Tbl2, Sacm1l, Ufsp1, Ankrd28, Abhd14b, Elf4, Hsd17b8, Mir1901, Spef1l, St6galnac3, Colec12, C1qtnf2, Nmt1,
Zdhhc12, Slco1a1, H2-Aa, Shoc2, Mib1, Batf2, Exoc5, Adamts17, Zfp408, Ifi30, Slc4a4, Phtf1, Smap2, Mettl15, Golim4, Stx1a, Gdap2, Cfap44, Cfap91, Art5, Nrtn, Dnajc18, Tnfaip6, Ap4e1, Sumo3,
Parg, Nin, H2-T11-ps, Sntb2, Cfhr4, Sgta, Cutal, Tacc2, Dera, F12, Syap1, Rnaseh2a, Adamts3, Ctnnd2, En2, Cd1d1, Slc22a5, Rabggta, Klhl32, Hyls1, Rnf182, Zc3hc1, Vps36, Obi1, Smtnl2,
Srek1ip1, Armc10, Kash5, Cav2, Atp6v1e1, Gprc5b, Snhg10, Minpp1, Efnb3, Sdr39u1, Cfap300, Osbpl9, Nanos1, Cenpn, Smyd2, Rwdd2b, Tmem205, Ino80c, Rnf141, Surf6, Cnot9, Pcmt1, Spag6, Vat1, Tgm1,
Mrpl9, Clip3, BC028528, Rab3d, Gpr108, Ythdc2, Gata5, Zfp764l1, Sync, Ptger4, Nmnat1, Drp2, Zc3hav1l, 2810429I04Rik, Arf2, Spata2l, RAB1, Abcb10, Msantd2, BC021891, Shq1, Ift22, Paqr5, Galnt18, 1500011B03Rik,
Akap12, A730008H23Rik, Tnfrsf23, Spata17, Unc5cl, Mks1, Vma22, Zfp983, Hmgcll1, Wdr70, 2310057M21Rik, Adap1, Nhej1, Dmxl1, Iqcb1, Eif4h, Dglucy, Dnaja2, Skic8, Dtd2, Slc49a3, Clasrp, Psma7, Rtl6, Gsap,
Lrrc8c, Iqgap3, Cpeb1, Lrrc63, Ldaf1, Otud7b, Zbtb21, Proser2, Fbxl17, Ubxn8, S100a1, H2ac21, Zbtb43, Otc, Ccdc160, Paip1, Myo5b, Ccs, Mrpl49, Zfp850, Fdft1, Gse1, Adamtsl4, Ccdc159, C330013E15Rik,
Vopp1, Slc26a11, Pde1b, Tigar, Ncf2, BC005561, Xpa, Wfdc1, Mcrs1, Rad51, Usp39, Sh3glb2, Zfyve1, Apom, Mien1, Nipsnap1, Gm14325, Zfp994, Ccdc40, Cenpm, Dpy19l3, Dync2h1, 9430037G07Rik, Atp5me, Hspbap1,
Zfp442, C030037D09Rik, Mbl2, Nmb, Mfap1a, Tspan14, Serpinb6a, Copb2, Eif3c, Mrpl3, Slc25a53, Med11, Dctn4, Tead4, Orc5, Napepld, Zfp133-ps, Hkdc1, Cfdp1, Mtrex, Spry4, Aldh2, Dusp15, Mtmr7, Arpin,
Dhx32, Radil, Bcl2l1, C1rl, Slc25a27, Actr3b, Cda, Nkapl, Med4, Gosr1, Dedd, Ice2, 2310001H17Rik, Atad1, Cep162, Slc35f2, Gltpd2, Chrna7, Gab2, E330013P04Rik, Arhgap18, Etv5, Pbk, Arhgap29, Miga1,
Kctd21, Slc52a2, BC016579, Tcp1, Tbl3, Lemd2, Kif13b, Gtf3c1, Mypop, Zfp786, Zfp473, Trmt2b, Zfp963, Pnma1, Itpripl1, Slc16a6, Faap100, Srpk2, Nemp2, Zbtb14, Ndufaf6, Foxred2, 1110038B12Rik, Prr14, Stx8,
Mppe1, AI317395, Tor1b, Fkbpl, Dusp4, Dock11, Gtf2h4, Zfp937, Ctu1, Dlat, Pced1b, Zfp459, Slc17a9, Arhgef16, Sdhaf3, Tenm4, Gkap1, Pla2g7, Tspan18, Idh3a, Shroom3, Lrfn1, Hdac8, Sms, Asns,
Wbp2, Hint3, Pofut4, Eef1akmt1, H2-DMb1, Psmg1, H2-T24, Ppfia2, Gm17769, Dhdh, Mtln, Rbbp6, Mir707, Cpne3, Supt4a, Gtf3c6, Eed, Oas1b, 9530082P21Rik, Marchf9, Slc60a2-ps2, Zfp13, Dnajc10, Tcta, Cfap263,
Slbp, Nudcd3, Zfp873, Carinh, Zfp85, Tcea3, Kcnq1, Stk26, Adamts15, Spata7, Ddit4, Bid, Pdha1, Tns2, Gm6981, Kcnj8, Caprin2, Fchsd2, Sigirr, Chchd3, Pyroxd2, Ric3, Pank4, Foxd1, Sv2a,
Sptlc1, Bcl2l12, Eri3, Tgfbrap1, Mir1932, Rbm26, Bloc1s3, 2900076A07Rik, Aimp1, Tfpi2, Zfp418, Negr1, Slc30a3, Prkcsh, Bltp3a, Fbxw9, H3c11, Zim1, Slc6a8, Stx11, Polr3b, Smim11, Zfp111, Plk3, Rpn2,
Prrx2, Tmprss2, Zfp976, Tlcd5, Armc9, Pkp2, B4galt7, Atp5mj, Atp8b3, Zfp322a, Rnf144b, Vhl, Ephb3, Cfap36, Cyren, Slc39a1, Fam131c, Aldh3a2, Itga9, Ube3d, Ntrk2, Ptpra, Shkbp1, Bvht, Gfra2,
Nsun3, Mansc1, Dennd11, Tmbim4, Mrps5, Slc7a8, Cdc37, Cerkl, Snord104, Dctpp1, Rsl1, Comtd1, Cdhr2, Nup62, A930011G23Rik, Rbm11, 2310068J16Rik, Gm10190, Rorb, Rgs7bp, 2900005J15Rik, Txndc17, Zfp868, BC051628, Rad9a,
Gpt2, Ccdc97, Dpagt1, Xpo5, Tpm2, Prr13, Bola1, Zpbp, Pex14, Map7d3, Eml3, Phldb1, Arf3, Atp13a1, Kank1, Mgmt, Eloc, 5730455P16Rik, Tmem52, Gprasp3, Ttc39c, Shank3, Fndc3c1, Epn2, Tbcb,
Wdr76, Pgap3, Slc75a1, Zdhhc20, Xpo1, Nudt12, Cuta, Eno2, Zfp93, Adam22, Fkbp3, Cenpt, Nudt13, Ndufb8, H3c13, Xaf1, Itfg2, Fnbp1l, Dcdc2a, 1110038F14Rik, Polr2h, C87436, H2bc9, Ranbp6, Bmyc,
Taf8, Cfap43, Dnaaf4, Atf7, Ttc1, Myocd, F420014N23Rik, Mbd1, Pcm1, Slc19a3, Trps1, Gm5464, Poln, Tiam2, Gpr107, Tnrc6b, Zfp810, Golga1, Coa3, Msx2, Tnip1, Nek1, Ube2r2, Aarsd1, Zfp804b, Yju2b,
Timm17b, B4galt1, Igsf1, Myl6, Ugt3a2, Ywhaq, Themis2, BC005764, Rps6kc1, Zfp446, Zfp428, Mcts2, Mbip, Mettl6, Clip1, Fv1, Haus3, 2310009B15Rik, BC029722, Atxn1, Fam3a, H2bc13, Cdk5rap2, Lrr1, Fbxl3,
Bola2
